# nucleobase-containing compound metabolic process

Organism: Danio rerio
Source: ZFIN single-gene phenotypes, by affected structure or process
Aspect: biological process

Any cellular metabolic process involving nucleobases, nucleosides, nucleotides and nucleic acids.

Genes whose perturbation gives this phenotype (1):
- satb2 (SATB homeobox 2): (decreased process quality) satb2<svn1/svn1> ZDB-PUB-211022-41

Further genes annotated to more specific terms (98):
ago2, apc, bcas2, bms1, bud13, celf1, coil, cox7a1, cpsf1, ddx11, ddx39ab, ddx46, dhx15, dhx8, dicer1, dkc1, dlst, dmrt2a, eftud2, esf1, etfdh, fabp3, fbl, fbxo5, gnl2,
gnl3, gnl3l, gtpbp3, hbs1l, henmt1, ik, ints11, ints5, lig3, lig4, lsm8, mlh1, mphosph10, mpi, mrpl24, msh2, msh6, mto1, nme2b.1, nme2b.2, nol9, nop10, nucleolin, polg, polr1a,
polr1c, polr1d, polr3b, prdx3, prkdc, prl, prpf8, rad21a, rad51, rad52, rag1, rag2, rbm24a, rbm24b, rbmx2, rcl1, rnaset2, rnpc3, rpl22l1, sart3, scn1lab, sfpq, sigmar1, smc3, smn1,
snapc3, snip1, snord13, snrnp200, snrpc, srebf1, ssrp1a, tars1, tatdn1, tbp, tert, ticrr, tnpo3, tp53, trmu, trnt1, upf1, utp25, utp3, wdr36, wdr43, ybx1, ythdf2

Identifier: GO:0006139
Synonyms: cellular nucleobase, nucleoside, nucleotide and nucleic acid metabolic process; cellular nucleobase, nucleoside, nucleotide and nucleic acid metabolism; nucleobase, nucleoside, nucleotide and nucleic acid metabolism
Parent terms: is a primary metabolic process
Child terms with annotated genes: nucleobase-containing compound biosynthetic process (68); nucleobase-containing compound catabolic process (13); nucleobase-containing small molecule metabolic process (12); nucleic acid metabolic process (88)
